# EEM syndrome

Organism: Homo sapiens
Source: Enrichr library Rare Diseases AutoRIF Gene Lists
Set type: genes associated with a disease
Resource: https://amp.pharm.mssm.edu/geneshot/

Genes (12):
ANG, APLN, CA2, CAD, CDH3, CPM, CRP, FAS, NUCLEOLIN, POLE, PTX3, TP63
